Disease: retinitis pigmentosa 7
Species: Homo sapiens
Database: GenCC gene-disease validity submissions
Identifier: MONDO:0011974

Genes (2):
- PRPH2 (peripherin 2): definitive (semidominant, Ambry Genetics); strong (autosomal recessive, Labcorp Genetics (formerly Invitae)) PMID:8530028 PMID:23105016; strong (autosomal dominant, Labcorp Genetics (formerly Invitae)) PMID:1749427 PMID:7880786; definitive (autosomal recessive, G2P) PMID:23105016
- ROM1 (retinal outer segment membrane protein 1): limited (unknown, Labcorp Genetics (formerly Invitae)) PMID:8202715 PMID:8595413; strong (autosomal dominant, PanelApp Australia) PMID:8202715 PMID:20300562
